peptidoglycan binding
Homo sapiens, Harmonizome dataset GO Molecular Function Annotations 2025

Interacting selectively and non-covalently, in a non-covalent manner, with peptidoglycan, any of a class of glycoconjugates found in bacterial cell walls. (Gene Ontology, GO_0042834)

Link: http://amigo.geneontology.org/amigo/term/GO:0042834
Set type: molecular function
Association: gene-molecular function associations from curated gene annotations
Measurement: association by literature curation

Genes (16):
REG1A PGLYRP1 NOD1 PGLYRP3 NLRP3 TAC4 REG3G TLR2 PGLYRP2 REG3A RNASE7 JCHAIN REG1B NOD2 PGLYRP4 LYSMD3
